# Chemokine signaling pathway (part 2 of 2)

Organism: Homo sapiens
Source: miEAA, KEGG mature

microRNAs, continued:
hsa-miR-5591-3p, hsa-miR-7161-5p, hsa-miR-125a-3p, hsa-miR-373-5p, hsa-miR-548ah-3p, hsa-miR-4740-5p, hsa-miR-671-5p, hsa-miR-4268, hsa-miR-561-5p, hsa-miR-584-5p, hsa-miR-548m, hsa-miR-6889-5p, hsa-miR-4999-5p, hsa-miR-3189-5p, hsa-miR-548aa, hsa-miR-548f-3p, hsa-miR-106a-3p, hsa-miR-208b-5p, hsa-miR-4796-5p, hsa-miR-3616-5p, hsa-miR-4477b, hsa-miR-6894-5p, hsa-miR-3667-5p, hsa-miR-6869-5p, hsa-miR-134-5p,
hsa-miR-28-5p, hsa-miR-218-2-3p, hsa-miR-151a-3p, hsa-miR-193b-3p, hsa-miR-221-3p, hsa-miR-3173-5p, hsa-miR-509-3-5p, hsa-miR-3912-3p, hsa-miR-591, hsa-miR-6077, hsa-miR-5000-3p, hsa-miR-6890-3p, hsa-miR-6721-5p, hsa-miR-4726-5p, hsa-miR-526b-5p, hsa-miR-6818-3p, hsa-miR-2116-3p, hsa-miR-4721, hsa-miR-5004-3p, hsa-miR-628-5p, hsa-miR-4684-5p, hsa-miR-4717-5p, hsa-miR-182-5p, hsa-miR-6783-5p, hsa-miR-2276-5p,
hsa-miR-339-5p, hsa-miR-3689a-3p, hsa-miR-4275, hsa-miR-615-3p, hsa-miR-548aj-5p, hsa-miR-548ah-5p, hsa-miR-6515-5p, hsa-miR-548e-3p, hsa-miR-188-3p, hsa-miR-4651, hsa-miR-1252-5p, hsa-miR-191-5p, hsa-miR-411-5p, hsa-miR-21-5p, hsa-miR-3148, hsa-miR-4797-5p, hsa-miR-503-5p, hsa-miR-486-5p, hsa-miR-22-3p, hsa-miR-1249-5p, hsa-miR-6736-3p, hsa-miR-4457, hsa-miR-4524a-3p, hsa-miR-548av-3p, hsa-miR-4733-3p,
hsa-miR-3160-5p, hsa-miR-195-5p, hsa-miR-6768-3p, hsa-miR-4758-5p, hsa-miR-5008-5p, hsa-miR-580-5p, hsa-miR-4671-3p, hsa-miR-1289, hsa-miR-580-3p, hsa-miR-4473, hsa-miR-655-3p, hsa-miR-6802-5p, hsa-miR-3671, hsa-miR-4742-5p, hsa-miR-6865-3p, hsa-miR-555, hsa-miR-4446-3p, hsa-miR-4516, hsa-miR-4288, hsa-miR-8055, hsa-miR-513a-5p, hsa-miR-5582-3p, hsa-miR-519d-3p, hsa-miR-152-3p, hsa-miR-5003-5p,
hsa-miR-4781-3p, hsa-miR-6127, hsa-miR-548j-3p, hsa-let-7f-5p, hsa-miR-762, hsa-miR-1226-5p, hsa-miR-2115-5p, hsa-miR-146a-5p, hsa-miR-5008-3p, hsa-miR-4253, hsa-miR-6515-3p, hsa-miR-4760-3p, hsa-miR-2276-3p, hsa-miR-298, hsa-miR-2054, hsa-miR-548y, hsa-miR-4705, hsa-miR-524-3p, hsa-miR-718, hsa-miR-3140-3p, hsa-miR-6831-5p, hsa-miR-2052, hsa-miR-548v, hsa-miR-3125, hsa-miR-518a-3p,
hsa-miR-509-5p, hsa-miR-493-3p, hsa-miR-3691-3p, hsa-miR-4257, hsa-miR-520a-3p, hsa-miR-184, hsa-miR-6866-3p, hsa-miR-25-3p, hsa-miR-4698, hsa-miR-4297, hsa-miR-3155b, hsa-miR-361-5p, hsa-miR-378a-5p, hsa-miR-4793-5p, hsa-miR-4519, hsa-miR-4680-5p, hsa-miR-6770-3p, hsa-miR-8063, hsa-miR-6791-5p, hsa-miR-98-5p, hsa-miR-548e-5p, hsa-miR-31-5p, hsa-miR-4676-5p, hsa-miR-3622b-5p, hsa-miR-6748-3p,
hsa-miR-199a-5p, hsa-miR-4452, hsa-miR-181c-5p, hsa-miR-214-5p, hsa-miR-3621, hsa-miR-7856-5p, hsa-miR-7-1-3p, hsa-miR-15b-5p, hsa-miR-6845-5p, hsa-miR-4753-5p, hsa-miR-1184, hsa-miR-3065-3p, hsa-miR-552-5p, hsa-miR-4317, hsa-miR-1178-3p, hsa-miR-660-3p, hsa-miR-4420, hsa-miR-4670-3p, hsa-miR-330-3p, hsa-miR-1261, hsa-miR-2467-3p, hsa-miR-3169, hsa-miR-3925-5p, hsa-miR-5692c, hsa-miR-6740-3p,
hsa-miR-133b, hsa-miR-302a-3p, hsa-miR-455-3p, hsa-miR-519c-3p, hsa-miR-3943, hsa-miR-302a-5p, hsa-miR-548c-3p, hsa-miR-6090, hsa-miR-384, hsa-miR-548ay-5p, hsa-miR-296-3p, hsa-miR-196b-3p, hsa-miR-8053, hsa-miR-4309, hsa-miR-7114-5p, hsa-miR-338-5p, hsa-miR-1227-3p, hsa-miR-2115-3p, hsa-miR-18a-5p, hsa-miR-6772-3p, hsa-miR-7515, hsa-miR-877-3p, hsa-miR-4713-5p, hsa-miR-646, hsa-miR-889-3p,
hsa-miR-518e-5p, hsa-miR-6895-3p, hsa-miR-3191-5p, hsa-miR-371a-3p, hsa-miR-3622a-3p, hsa-miR-4424, hsa-miR-6824-3p, hsa-miR-6772-5p, hsa-miR-3199, hsa-miR-3201, hsa-miR-6089, hsa-miR-4438, hsa-miR-132-3p, hsa-miR-608, hsa-miR-4531, hsa-miR-320b, hsa-miR-550a-3p, hsa-miR-873-5p, hsa-miR-4722-5p, hsa-miR-548s, hsa-miR-4726-3p, hsa-miR-378e, hsa-miR-4262, hsa-miR-559, hsa-miR-498-5p,
hsa-miR-6759-3p, hsa-miR-4753-3p, hsa-miR-450a-5p, hsa-miR-4741, hsa-miR-4325, hsa-miR-520c-5p, hsa-miR-548bb-3p, hsa-miR-4679, hsa-miR-494-3p, hsa-miR-5584-3p, hsa-miR-29c-3p, hsa-miR-5001-5p, hsa-miR-5681a, hsa-miR-1199-3p, hsa-miR-186-5p, hsa-miR-7107-5p, hsa-miR-4662b, hsa-miR-6836-3p, hsa-miR-6085, hsa-miR-6837-3p, hsa-miR-1296-3p, hsa-miR-6134, hsa-miR-4534, hsa-miR-6133, hsa-miR-3187-3p,
hsa-miR-4749-5p, hsa-let-7f-2-3p, hsa-miR-4271, hsa-miR-10b-5p, hsa-miR-509-3p, hsa-miR-504-5p, hsa-miR-632, hsa-miR-3616-3p, hsa-miR-1908-5p, hsa-miR-320a-3p, hsa-miR-6883-3p, hsa-miR-3120-5p, hsa-miR-216b-3p, hsa-miR-1244, hsa-miR-330-5p, hsa-miR-607, hsa-miR-574-5p, hsa-miR-340-3p, hsa-miR-30a-3p, hsa-miR-143-5p, hsa-miR-8079, hsa-miR-1243, hsa-miR-4778-5p, hsa-miR-4748, hsa-miR-449b-5p,
hsa-miR-4428, hsa-miR-181d-3p, hsa-miR-137-3p, hsa-miR-129-1-3p, hsa-miR-548ap-3p, hsa-miR-4490, hsa-miR-1298-5p, hsa-miR-194-3p, hsa-miR-6847-5p, hsa-miR-4801, hsa-miR-548ae-3p, hsa-miR-1237-5p, hsa-miR-4798-5p, hsa-miR-5011-5p, hsa-miR-6875-3p, hsa-miR-3914, hsa-miR-4659b-3p, hsa-miR-8077, hsa-miR-2392, hsa-miR-378h, hsa-miR-4524b-3p, hsa-miR-194-5p, hsa-miR-302b-5p, hsa-miR-4258, hsa-miR-6751-5p,
hsa-miR-4728-5p, hsa-miR-6784-5p, hsa-miR-1185-2-3p, hsa-miR-628-3p, hsa-miR-3667-3p, hsa-miR-6858-3p, hsa-miR-29b-1-5p, hsa-miR-127-5p, hsa-miR-633, hsa-miR-1295b-5p, hsa-miR-205-3p, hsa-miR-4689, hsa-miR-181b-5p, hsa-miR-4430, hsa-miR-508-5p, hsa-miR-361-3p, hsa-miR-764, hsa-miR-548d-5p, hsa-miR-4660, hsa-miR-3130-5p, hsa-miR-6835-5p, hsa-miR-513a-3p, hsa-miR-423-5p, hsa-miR-6830-5p, hsa-miR-4429,
hsa-miR-766-3p, hsa-miR-329-3p, hsa-miR-372-5p, hsa-miR-6777-5p, hsa-miR-27a-5p, hsa-miR-4646-3p, hsa-miR-6864-3p, hsa-miR-203b-3p, hsa-miR-4476, hsa-miR-574-3p, hsa-miR-6781-5p, hsa-miR-3182, hsa-miR-541-5p, hsa-miR-6747-3p, hsa-miR-613, hsa-miR-942-5p, hsa-miR-1-3p, hsa-miR-544a, hsa-miR-7152-3p, hsa-miR-6506-5p, hsa-miR-490-5p, hsa-miR-4733-5p, hsa-let-7f-1-3p, hsa-miR-3160-3p, hsa-miR-107,
hsa-miR-6816-3p, hsa-miR-331-5p, hsa-miR-6778-5p, hsa-miR-637, hsa-miR-4666b, hsa-miR-3127-3p, hsa-miR-4790-5p, hsa-miR-1343-3p, hsa-miR-106a-5p, hsa-miR-629-5p, hsa-miR-6823-5p, hsa-miR-3666, hsa-miR-4662a-5p, hsa-miR-6513-5p, hsa-miR-1296-5p, hsa-miR-1303, hsa-miR-18a-3p, hsa-miR-7114-3p, hsa-miR-8072, hsa-miR-758-5p, hsa-miR-4308, hsa-miR-1288-5p, hsa-miR-1914-3p, hsa-miR-548l, hsa-miR-6504-3p,
hsa-miR-383-3p, hsa-miR-6867-3p, hsa-miR-4756-5p, hsa-miR-3139, hsa-miR-6733-5p, hsa-miR-200a-3p, hsa-miR-3915, hsa-miR-133a-5p, hsa-miR-548c-5p, hsa-miR-4742-3p, hsa-miR-24-3p, hsa-miR-567, hsa-miR-23c, hsa-miR-6818-5p, hsa-miR-548u, hsa-miR-3173-3p, hsa-miR-3685, hsa-miR-5089-3p, hsa-miR-7158-3p, hsa-miR-621, hsa-miR-5007-5p, hsa-miR-372-3p, hsa-miR-30c-2-3p, hsa-miR-708-5p, hsa-miR-6891-3p,
hsa-miR-2117, hsa-miR-8068, hsa-miR-33b-5p, hsa-miR-27b-5p, hsa-miR-1306-3p, hsa-miR-519a-5p, hsa-miR-876-3p, hsa-miR-1267, hsa-miR-6722-3p, hsa-miR-642a-5p, hsa-miR-4776-3p, hsa-miR-422a, hsa-miR-3194-3p, hsa-miR-6829-3p, hsa-miR-3688-3p, hsa-miR-569, hsa-miR-652-5p, hsa-miR-4691-5p, hsa-miR-4735-5p, hsa-miR-1227-5p, hsa-miR-5093, hsa-miR-548au-3p, hsa-miR-8084, hsa-miR-520h, hsa-miR-6732-5p,
hsa-miR-6789-5p, hsa-miR-6780a-3p, hsa-miR-3613-3p, hsa-miR-4294, hsa-miR-4638-5p, hsa-miR-5193, hsa-miR-4796-3p, hsa-miR-6086, hsa-miR-7703, hsa-miR-16-1-3p, hsa-miR-181d-5p, hsa-miR-1225-3p, hsa-miR-29b-3p, hsa-miR-208a-5p, hsa-miR-2861, hsa-miR-583, hsa-miR-548ad-5p, hsa-miR-3159, hsa-miR-548h-5p, hsa-miR-5089-5p, hsa-miR-10a-3p, hsa-miR-19a-5p, hsa-miR-1285-3p, hsa-miR-6855-3p, hsa-miR-302c-3p,
hsa-miR-1297, hsa-miR-664b-5p, hsa-miR-511-5p, hsa-miR-520g-3p, hsa-miR-1277-5p, hsa-miR-1246, hsa-miR-605-5p, hsa-miR-6765-3p, hsa-miR-3123, hsa-miR-548b-5p, hsa-miR-5197-3p, hsa-miR-425-5p, hsa-miR-541-3p, hsa-miR-300, hsa-miR-1228-3p, hsa-miR-4645-5p, hsa-miR-6859-5p, hsa-miR-548a-5p, hsa-miR-3064-3p, hsa-miR-200b-3p, hsa-miR-188-5p, hsa-miR-199b-5p, hsa-miR-126-3p, hsa-miR-874-3p, hsa-miR-4316,
hsa-miR-6817-3p, hsa-miR-1260b, hsa-miR-761, hsa-miR-6124, hsa-miR-6861-5p, hsa-miR-5579-3p, hsa-miR-5589-5p, hsa-miR-501-5p, hsa-miR-4455, hsa-miR-656-3p, hsa-miR-4703-3p, hsa-miR-6804-3p, hsa-miR-6785-5p, hsa-miR-6860, hsa-miR-6890-5p, hsa-miR-130b-3p, hsa-miR-527, hsa-miR-597-5p, hsa-miR-218-5p, hsa-miR-4320, hsa-miR-3672, hsa-miR-496, hsa-miR-100-5p, hsa-miR-6769a-5p, hsa-miR-5581-3p,
hsa-miR-1252-3p, hsa-miR-3960, hsa-miR-5006-5p, hsa-miR-1249-3p, hsa-miR-3686, hsa-miR-7152-5p, hsa-miR-8064, hsa-miR-575, hsa-miR-3122, hsa-miR-3907, hsa-miR-3184-5p, hsa-miR-4423-5p, hsa-miR-30e-3p, hsa-miR-484, hsa-miR-6878-5p, hsa-miR-369-3p, hsa-miR-4672, hsa-miR-661, hsa-miR-183-3p, hsa-miR-3175, hsa-miR-1470, hsa-miR-4695-3p, hsa-miR-6856-5p, hsa-miR-7113-5p, hsa-miR-4330,
hsa-miR-605-3p, hsa-miR-5694, hsa-miR-7157-3p, hsa-miR-204-5p, hsa-miR-4269, hsa-miR-3187-5p, hsa-miR-32-3p, hsa-miR-7106-3p, hsa-miR-92a-3p, hsa-miR-4723-3p, hsa-miR-1307-3p, hsa-miR-6866-5p, hsa-miR-4295, hsa-miR-7706, hsa-miR-6812-3p, hsa-miR-4793-3p, hsa-miR-6835-3p, hsa-miR-6731-5p, hsa-miR-466, hsa-miR-3135b, hsa-miR-6805-5p, hsa-miR-6760-5p, hsa-miR-6720-5p, hsa-miR-4640-5p, hsa-miR-4277,
hsa-miR-7154-3p, hsa-miR-548ae-5p, hsa-miR-1206, hsa-miR-3927-3p, hsa-miR-6779-5p, hsa-miR-1248, hsa-miR-501-3p, hsa-miR-548j-5p, hsa-miR-4254, hsa-miR-1262, hsa-miR-548k, hsa-miR-7851-3p, hsa-miR-520g-5p, hsa-miR-376c-3p, hsa-miR-647, hsa-miR-5190, hsa-miR-4644, hsa-miR-532-3p, hsa-miR-4707-5p, hsa-miR-6778-3p, hsa-miR-33a-5p, hsa-miR-4503, hsa-miR-3149, hsa-miR-8062, hsa-miR-423-3p,
hsa-miR-3150a-3p, hsa-miR-5197-5p, hsa-miR-1181, hsa-miR-203a-3p, hsa-miR-302d-5p, hsa-miR-3928-3p, hsa-miR-6793-3p, hsa-miR-21-3p, hsa-miR-339-3p, hsa-miR-363-5p, hsa-miR-1908-3p, hsa-miR-144-5p, hsa-miR-6887-5p, hsa-miR-511-3p, hsa-miR-3189-3p, hsa-miR-3196, hsa-miR-4287, hsa-miR-6839-3p, hsa-miR-545-3p, hsa-miR-5587-5p, hsa-miR-544b, hsa-miR-548x-3p, hsa-miR-6832-5p, hsa-miR-128-3p, hsa-miR-4469,
hsa-miR-367-3p, hsa-miR-5007-3p, hsa-miR-3157-5p, hsa-miR-6078, hsa-miR-6833-5p, hsa-miR-3127-5p, hsa-miR-378i, hsa-miR-513b-5p, hsa-miR-7160-5p, hsa-miR-5580-3p, hsa-miR-126-5p, hsa-miR-602, hsa-miR-5589-3p, hsa-miR-6878-3p, hsa-miR-138-2-3p, hsa-miR-3678-3p, hsa-miR-193b-5p, hsa-miR-4802-3p, hsa-miR-494-5p, hsa-miR-6758-5p, hsa-miR-6509-5p, hsa-miR-5583-3p, hsa-miR-622, hsa-miR-3178, hsa-miR-4311,
hsa-miR-4315, hsa-miR-4463, hsa-miR-4701-3p, hsa-miR-3691-5p, hsa-miR-552-3p, hsa-miR-7973, hsa-miR-620, hsa-miR-95-5p, hsa-miR-518b, hsa-miR-6769b-3p, hsa-miR-4291, hsa-miR-218-1-3p, hsa-miR-454-5p, hsa-miR-2355-3p, hsa-miR-4471, hsa-miR-23b-3p, hsa-miR-6165, hsa-miR-1208, hsa-miR-302d-3p, hsa-miR-4482-3p, hsa-miR-3927-5p, hsa-miR-3529-3p, hsa-miR-4668-3p, hsa-miR-145-5p, hsa-miR-6744-5p,
hsa-miR-219b-3p, hsa-miR-3646, hsa-miR-4520-3p, hsa-miR-30d-5p, hsa-miR-548o-5p, hsa-miR-548g-3p, hsa-miR-101-5p, hsa-miR-376a-3p, hsa-miR-6810-5p, hsa-miR-548w, hsa-miR-4711-5p, hsa-miR-374c-5p, hsa-miR-6888-3p, hsa-miR-410-3p, hsa-miR-6857-5p, hsa-miR-5703, hsa-miR-150-3p, hsa-miR-548d-3p, hsa-miR-6814-5p, hsa-miR-5696, hsa-miR-4467, hsa-miR-595, hsa-miR-665, hsa-miR-373-3p, hsa-miR-935,
hsa-miR-93-3p, hsa-miR-593-3p, hsa-miR-558, hsa-miR-19b-2-5p, hsa-miR-6873-5p, hsa-miR-548a-3p, hsa-miR-4695-5p, hsa-miR-212-3p, hsa-miR-1265, hsa-miR-7157-5p, hsa-miR-1286, hsa-miR-379-3p, hsa-miR-205-5p, hsa-miR-6071, hsa-miR-6809-3p, hsa-miR-564, hsa-miR-122b-3p, hsa-miR-4770, hsa-miR-3620-3p, hsa-miR-627-3p, hsa-miR-6886-3p, hsa-miR-4720-3p, hsa-miR-130a-5p, hsa-miR-128-1-5p, hsa-miR-629-3p,
hsa-miR-4500, hsa-miR-6785-3p, hsa-miR-206, hsa-miR-1910-5p, hsa-miR-6802-3p, hsa-miR-92b-5p, hsa-miR-4731-5p, hsa-miR-324-3p, hsa-miR-29a-3p, hsa-miR-6769b-5p, hsa-miR-3680-3p, hsa-miR-4775, hsa-miR-200c-5p, hsa-miR-215-3p, hsa-miR-5685, hsa-miR-2277-3p, hsa-miR-148b-3p, hsa-miR-4487, hsa-miR-4764-5p, hsa-miR-6511a-3p, hsa-miR-4261, hsa-miR-15a-3p, hsa-miR-499a-3p, hsa-miR-3664-3p, hsa-miR-382-3p,
hsa-miR-4665-3p, hsa-miR-6749-3p, hsa-miR-4524a-5p, hsa-miR-548i, hsa-miR-1273h-3p, hsa-miR-433-3p, hsa-miR-181b-3p, hsa-let-7d-5p, hsa-miR-198, hsa-miR-6716-5p, hsa-miR-885-5p, hsa-miR-1200, hsa-miR-634, hsa-miR-6816-5p, hsa-miR-3180-5p, hsa-miR-6084, hsa-miR-579-3p, hsa-miR-1292-3p, hsa-miR-890, hsa-miR-1199-5p, hsa-miR-4426, hsa-miR-6870-5p, hsa-miR-3158-5p, hsa-miR-192-3p, hsa-miR-6128,
hsa-miR-1304-3p, hsa-miR-6728-3p, hsa-miR-6859-3p, hsa-miR-320d, hsa-miR-376b-3p, hsa-miR-10b-3p, hsa-miR-3153, hsa-miR-4725-3p, hsa-miR-28-3p, hsa-miR-3120-3p, hsa-miR-379-5p, hsa-miR-6763-3p, hsa-miR-4664-5p, hsa-miR-548f-5p, hsa-miR-524-5p, hsa-miR-6798-5p, hsa-miR-6865-5p, hsa-miR-619-5p, hsa-miR-7106-5p, hsa-let-7b-5p, hsa-miR-6762-5p, hsa-miR-7112-5p, hsa-miR-7159-5p, hsa-miR-1183, hsa-miR-6744-3p,
hsa-miR-3150b-3p, hsa-miR-6803-5p, hsa-miR-891a-3p, hsa-miR-3689a-5p, hsa-miR-32-5p, hsa-miR-483-5p, hsa-miR-4719, hsa-miR-6807-3p, hsa-miR-769-5p, hsa-miR-6754-5p, hsa-miR-1205, hsa-miR-3692-3p, hsa-miR-155-3p, hsa-miR-490-3p, hsa-miR-4464, hsa-miR-4762-5p, hsa-miR-1537-5p, hsa-miR-215-5p, hsa-miR-4690-3p, hsa-miR-6799-5p, hsa-miR-4434, hsa-miR-6511b-5p, hsa-miR-4725-5p, hsa-miR-642a-3p, hsa-miR-223-5p,
hsa-miR-4443, hsa-miR-1306-5p, hsa-miR-378a-3p, hsa-miR-3922-5p, hsa-miR-4278, hsa-miR-324-5p, hsa-miR-1287-5p, hsa-miR-139-3p, hsa-miR-1912-3p, hsa-miR-6881-3p, hsa-miR-4524b-5p, hsa-miR-7150, hsa-miR-4789-5p, hsa-miR-1257, hsa-miR-3664-5p, hsa-miR-570-3p, hsa-miR-744-5p, hsa-miR-6840-3p, hsa-miR-3155a, hsa-miR-106b-3p, hsa-miR-30a-5p, hsa-miR-1182, hsa-miR-4646-5p, hsa-miR-190a-3p, hsa-miR-302c-5p,
hsa-miR-7-2-3p, hsa-miR-3689b-3p, hsa-miR-486-3p, hsa-miR-5587-3p, hsa-miR-4328, hsa-miR-125a-5p, hsa-miR-6088, hsa-miR-455-5p
